# Caov-4

Organism: Homo sapiens
Source: Harmonizome dataset GDSC Cell Line Gene Expression Profiles
Set type: cell line
Association: gene-cell line associations by differential expression of gene across cell lines
Measurement: gene expression by microarray

disease: adenocarcinoma (ovary primary) (Cell Line Ontology, CLO_0002196)

High expression (215):
ARID4B, IVNS1ABP, TBCE, CAMSAP2, TPR, RBM8A, ZNF669, GGPS1, ADSS2, TFB2M, BCKDHA, ITGB8, AHCTF1, FGF18, GABRA2, TAF1A, FH, PIP5K1A, SCD5, TOMM20, TUFT1, SOX17, TRIM58, NMT1, UQCRFS1,
CLIC5, SPOCK2, POLR3C, PEX11B, POGZ, RNF115, NFS1, SLC6A12, TARBP1, CCNA1, ZNF672, BICD1, MAEA, ARRB2, RBM39, PCMTD2, EPS8L1, IFT22, CYTH2, TPK1, MST1, ZNF692, CYP1A2, NECTIN2, ZCCHC4,
CACNA1E, EMX2, PDE4DIP, PIAS3, TARS2, SEC14L3, TOM1L2, BCAM, PSMD4, DYNLRB1, SEPTIN8, GADD45A, PRUNE1, MCL1, PDHB, APOA1, PILRB, WT1, ADGRL2, SETDB1, IFT52, DCAF8, HEATR1, CLCF1, OSBPL11,
VPS72, EIF3K, SCCPDH, VPS45, DYRK2, MRS2, SDCCAG8, PSMB4, KCTD12, ATF3, GP6, INHBB, LMTK1, PNOC, PIGG, GOLPH3L, CYCS, MYL1, CHML, KLK5, PLXNB1, KLK11, EDN2, HMGCR, SPHK2,
NDUFA5, CDH6, POFUT1, TNFAIP1, IFT57, NDUFS4, TEX2, UPK1B, RBM12, PRKCI, RBM34, BMPER, DDX52, ZNF124, EIF4B, PTGS1, RAI2, OR3A2, KIAA0232, SPON1, CLDN3, FAM107A, ANO2, ZBED2, AJAP1,
CLDN10, ATP6V1B1, SLC6A5, BBS1, SST, DRC3, AFDN, CMTM6, TRHDE, MAK, PODXL, KCNMB2, CYRIB, RAP1GAP, NPR1, RPP38, CSRNP3, NME5, PRG4, WFDC2, IGF1, BBOX1, GATC, BMP7, CCDC51,
NCOA6, CLDN16, ISOC2, ITPKC, DEGS1, CHODL, JUN, ZNF667, TMOD1, FXYD7, KCNH1, PHACTR4, KRT23, NDUFA10, MIA3, ABCA11P, WLS, NMU, SOSTDC1, PART1, GPX3, GCA, PAX8, LRRK1, KLK6,
APH1A, ATP5F1B, RXFP3, ESR1, FLG, MTR, NEU1, CLN5, DOCK4, SS18L1, REC8, CCDC71, DDX46, TNNI3K, RYR1, KCNB1, HPN, SLC25A38, PAFAH1B1, BOLA1, COX10, PPP2R5A, PLA2G7, SLC30A9, EGFL6,
LIPT1, EDEM2, LCN1, ZNF419, ABLIM1, MLF1, ZNF586, ZNF304, DIABLO, SHMT1, RAPGEF3, ZNF274, ZNF112, MAL, SPHAR

Low expression (112):
UBE2I IGHMBP2 SEPTIN6 PRKACA SMTN IL27RA MAPK3 TXN ZNF34 RAB27A FGF2 NAPG RAB14 STX10 KYNU SHARPIN GSPT1 H1-6 SF3B2 CFDP1 RNF113A GLG1 CARHSP1 SF3B3 CLTB
ZDHHC14 MTCP1 UIMC1 MNAT1 VPS4A PMM1 TTLL4 AP3D1 MRPS14 PCDHA5 YWHAZ ATP1B3 NAP1L4 ANP32B BRAF MICAL1 WDHD1 KAT2B NSD1 MTDH TAOK3 CARM1 RBBP5 FAM86C1P TBP
WDR41 SPAG8 ST7L FLJ11710 IGF2R RNF216 TERF1 USP47 PCNX1 SIVA1 LAIR1 FAU NENF OGFRL1 COG4 TRAF3IP2 MARK3 GAN LPGAT1 H2BC7 EDNRA RPL8 CYP2D6 TUT7 RECQL4
FABP7 ATRNL1 UBB GATAD2A ANKRD11 ITGA4 ELOB EDF1 PPP3CC NIT1 LRP5 AGO2 TMEM121 ZNF706 GMIP NTN3 KRT31 CHST7 CHST11 FKBP8 HSF2 CDS2 AMDHD2 CORT BRSK2
PYCR3 ABCD1 CSNK1G2 SPOCK3 HDLBP DNMBP N4BP1 SSTR5 TBL3 ERH CGREF1 SLC34A1
